# Adenocarcinoma of lung, stage I

Organism: Homo sapiens
Source: DisGeNET, all sources
Class: Neoplastic Process

Score below 0.1, mostly text-mined (37):
EGFR, KRAS, ACTN4, HOXA9, TP53, SMUG1, CD274, EFHD2, BRAF, CAV1, CRYGD, EIF4E, EIF4EBP1, GALNT3, GBP1, IL6, MDM2, MET, MKI67, MME, MSR1, MUC1, MYC, ABCB1, CCL5,
SLC2A1, AURKA, TYMS, VEGFA, ADAM12, TNFRSF6B, RASSF1, NBEAL2, MIB1, PPP1R2C, MIR134, MIR21

UMLS: C0854985
